GO term: glycosaminoglycan metabolic process
Species: Bos taurus
Database: Gene Ontology annotations
Description: The chemical reactions and pathways involving glycosaminoglycans, any of a group of linear polysaccharides composed of repeating disaccharide units.
Identifier: GO:0030203
Synonyms: glycosaminoglycan metabolism
Parent terms: is a aminoglycan metabolic process
Child terms with annotated genes: peptidoglycan metabolic process (5); glycosaminoglycan biosynthetic process (18); glycosaminoglycan catabolic process (25); hyaluronan metabolic process (29)
Aspect: biological process
Evidence codes: IBA biological aspect of ancestor; IEA electronic annotation

Genes annotated directly (3):
- GNS (glucosamine (N-acetyl)-6-sulfatase): involved in, IEA
- HEXA (hexosaminidase subunit alpha): involved in, IBA; IEA
- HEXB (hexosaminidase subunit beta): involved in, IBA

Further genes annotated to more specific terms (46):
- ABCC5 (ATP binding cassette subfamily C member 5)
- B3GALT6 (beta-1,3-galactosyltransferase 6)
- B3GAT3 (beta-1,3-glucuronyltransferase 3)
- CD44 (CD44 molecule)
- CEMIP2 (cell migration inducing hyaluronidase 2)
- DERPC (DERPC proline and glycine rich nuclear protein)
- E1BBU8
- EXT1 (exostosin glycosyltransferase 1)
- EXT2 (exostosin glycosyltransferase 2)
- F6QK68
- FGF2 (fibroblast growth factor 2)
- GUSB (glucuronidase beta)
- HAS1 (hyaluronan synthase 1)
- HAS2 (hyaluronan synthase 2)
- HAS3 (hyaluronan synthase 3)
- HMMR (hyaluronan mediated motility receptor)
- HS3ST1 (heparan sulfate-glucosamine 3-sulfotransferase 1)
- HS3ST3A1 (heparan sulfate-glucosamine 3-sulfotransferase 3A1)
- HS3ST3B1 (heparan sulfate-glucosamine 3-sulfotransferase 3B1)
- HYAL1 (hyaluronidase 1)
- HYAL2 (hyaluronidase 2)
- HYAL3 (hyaluronidase 3)
- HYAL4 (hyaluronidase 4)
- IDS (iduronate 2-sulfatase)
- IL1B (interleukin 1 beta)
- ITIH1 (inter-alpha-trypsin inhibitor heavy chain 1)
- ITIH2 (inter-alpha-trypsin inhibitor heavy chain 2)
- ITIH3 (inter-alpha-trypsin inhibitor heavy chain 3)
- ITIH4 (inter-alpha-trypsin inhibitor heavy chain 4)
- ITIH5 (inter-alpha-trypsin inhibitor heavy chain 5)
- LOC101904377 (beta-glucuronidase-like)
- LOC509761 (hyaluronidase PH-20)
- LYG2 (lysozyme g2)
- LYVE1 (lymphatic vessel endothelial hyaluronan receptor 1)
- PGLYRP1 (peptidoglycan recognition protein 1)
- PGLYRP2 (peptidoglycan recognition protein 2)
- PGLYRP3 (peptidoglycan recognition protein 3)
- PGLYRP4 (peptidoglycan recognition protein 4)
- PXYLP1 (2-phosphoxylose phosphatase 1)
- SGSH (N-sulfoglucosamine sulfohydrolase)
- SLC9A1 (solute carrier family 9 member A1)
- SPAM1 (sperm adhesion molecule 1)
- STAB2 (stabilin 2)
- TGDS (TDP-glucose 4,6-dehydratase)
- TGFB1 (transforming growth factor beta 1)
- UGDH (UDP-glucose 6-dehydrogenase)
